Curated Gene Ontology annotations of one organism
Evidence codes: ISS sequence or structural similarity

glycerol metabolic process (biological process, GO:0006071)
- glpK (Glycerol kinase): involved in, ISS

glycerol kinase activity (molecular function, GO:0004370)
- glpK: enables, ISS

Organism: Brachyspira hyodysenteriae WA1
